substrate-independent telencephalic tangential interneuron migration
Homo sapiens, Harmonizome dataset GO Biological Process Annotations

The directional movement of tangentially migrating interneurons that are not guided by attaching to extracellular substrates. (Gene Ontology, GO_0021843)

Link: http://amigo.geneontology.org/amigo/term/GO:0021843
Set type: biological process
Association: gene-biological process associations from curated gene annotations
Measurement: association by literature curation

Genes (8):
- LHX6 (LIM homeobox 6)
- DRD1 (dopamine receptor D1)
- CNTN2 (contactin 2)
- FEZF2 (FEZ family zinc finger 2)
- RAC1 (Rac family small GTPase 1)
- ARL13B (ARF like GTPase 13B)
- ARX (aristaless related homeobox)
- DRD2 (dopamine receptor D2)
